# Pulmonary sequestration

Organism: Homo sapiens
Source: Enrichr library Rare Diseases AutoRIF ARCHS4 Predictions
Set type: genes associated with a disease
Resource: https://amp.pharm.mssm.edu/geneshot/

Genes (200):
PLEKHO1, CCR5, IGF2R, OGFR, GRN, CTSA, NINJ1, ENG, IER3, CEBPB, ADORA2A, CD274, GPR84, C2, ELL, NPL, UNC93B1, MMP19, CD163, IL27, PLEKHO2, EMILIN2, LILRB2, TYROBP, CREG1,
RIPK1, CTSS, AMPD3, TLR2, PARP12, CFB, NFKB2, LAMP1, CTSH, HCK, RNF19B, FLVCR2, LACTB, XXBAC-BPG116M5.17, EHBP1L1, LHFPL2, HELZ2, TPP1, RNASE1, ISY1-RAB43, PIK3AP1, DRAM1, TNFAIP2, TNF, ADGRE2,
GRINA, MAPKAPK2, KCNQ1, CHST15, TICAM1, TMBIM1, GM2A, CLEC5A, NFKBIE, SRC, PSAP, CAPG, NR1H3, LAPTM5, SPI1, RAB5C, RELB, GAA, SLC2A6, TRAF1, GNS, CCRL2, FOSL2, SOD2, FTH1,
NFKB1, TRIM25, SPHK1, FOLR2, ARHGEF11, CHMP4B, APOBR, CTSL, IL1RN, PLAUR, EFHD2, ANXA11, RAB7B, CD40, IL13RA1, BCL3, CD68, FTL, INSIG1, PTPN1, C1QA, MOB3C, ACSL1, LGALS9, EHD1,
ARHGAP31, GNAI2, SDF4, CYP27A1, ACP2, CTSD, DHX58, SLAMF7, LILRB3, C3AR1, TBC1D2B, IRF5, FCGRT, USP12, NUCB1, SPSB1, STK40, PILRA, CTSB, CD4, RAPGEF1, SOCS3, ACP5, CTSZ, VSIG4,
GBP2, MAN2B1, TGOLN2, LITAF, TYMP, VASP, TNIP1, NPC2, LAP3, LILRB1, SBNO2, SIRPA, CMKLR1, GRAMD1A, GK, RAB20, AQP9, MAP2K3, SLC15A3, AP5B1, STX11, LILRB5, NCF2, TOM1, SIGLEC1,
PLEKHM2, PFKFB3, CYBA, SLC43A2, CASP5, MMP9, TNFRSF1B, CCR1, PIK3R5, ABCD1, CSF1R, PIM3, C5AR1, PLXND1, SELENOP, OSCAR, LGMN, CD14, MSC, CXCL3, IL10RA, PPP1R18, SLCO2B1, ELF4, CXCL16,
FCER1G, LILRB4, TRIP10, ARAP1, SQOR, MGAT1, TCIRG1, ICAM1, IFNGR2, IL1B, C1QC, FURIN, ITGAX, STAB1, MYO9B, TNFRSF14, PRKCD, SIGLEC9, HEXB, METRNL, MVP, TMEM127, IFI30, IRAK2, ZC3H12A
